GO term: L-asparagine:sodium symporter activity
Species: Xenopus laevis
Database: Gene Ontology annotations
Description: Enables the transfer of a solute or solutes from one side of a membrane to the other according to the reaction: L-asparagine(out) + Na+(out) = L-asparagine(in) + Na+(in).
Identifier: GO:0140901
Synonyms: asparagine:sodium symporter activity; sodium:asparagine symporter activity; sodium:L-asparagine symporter activity
Parent terms: is a neutral L-amino acid:sodium symporter activity; is a L-asparagine transmembrane transporter activity; is a alanine:sodium symporter activity
Aspect: molecular function
Evidence codes: ISS sequence or structural similarity

Genes annotated directly (1):
- slc38a7.L (solute carrier family 38 member 7 L homeolog): enables, ISS
